neutrophils
Homo sapiens, Harmonizome dataset GAD Gene-Disease Associations

Set type: disease
Association: gene-disease associations curated from genetic association studies
Measurement: genetic association by data aggregation from genome-wide association and other genetic association studies

Genes (56):
- ABCB9 (ATP binding cassette subfamily B member 9)
- ABL1 (ABL proto-oncogene 1, non-receptor tyrosine kinase)
- ACKR1 (atypical chemokine receptor 1 (Duffy blood group))
- ADARB1 (adenosine deaminase RNA specific B1)
- ANGPT1 (angiopoietin 1)
- ARSB (arylsulfatase B)
- CACNA1I (calcium voltage-gated channel subunit alpha1 I)
- CCND3 (cyclin D3)
- CDK6 (cyclin dependent kinase 6)
- CHP2 (calcineurin like EF-hand protein 2)
- CROT (carnitine O-octanoyltransferase)
- DPP10 (dipeptidyl peptidase like 10)
- DPYD (dihydropyrimidine dehydrogenase)
- DSCAM (DS cell adhesion molecule)
- EEPD1 (endonuclease/exonuclease/phosphatase family domain containing 1)
- EGFLAM (EGF like, fibronectin type III and laminin G domains)
- EHD4 (EH domain containing 4)
- ENPP1 (ectonucleotide pyrophosphatase/phosphodiesterase 1)
- ERG (ETS transcription factor ERG)
- FAM184A (family with sequence similarity 184 member A)
- FBXO11 (F-box protein 11)
- FGGY (FGGY carbohydrate kinase domain containing)
- GLIS3 (GLIS family zinc finger 3)
- IGSF10 (immunoglobulin superfamily member 10)
- ITGA4 (integrin subunit alpha 4)
- JAKMIP1 (janus kinase and microtubule interacting protein 1)
- KIDINS220 (kinase D interacting substrate 220)
- LRRK2 (leucine rich repeat kinase 2)
- MAD1L1 (mitotic arrest deficient 1 like 1)
- MYO10 (myosin X)
- NAALAD2 (N-acetylated alpha-linked acidic dipeptidase 2)
- NEIL2 (nei like DNA glycosylase 2)
- NGFR (nerve growth factor receptor)
- NOS1AP (nitric oxide synthase 1 adaptor protein)
- OGFOD2 (2-oxoglutarate and iron dependent oxygenase domain containing 2)
- PITPNM2 (phosphatidylinositol transfer protein membrane associated 2)
- PLCL1 (phospholipase C like 1 (inactive))
- PLCL2 (phospholipase C like 2)
- PSD3 (pleckstrin and Sec7 domain containing 3)
- PTPRD (protein tyrosine phosphatase receptor type D)
- RAB7A (RAB7A, member RAS oncogene family)
- RELN (reelin)
- RGR (retinal G protein coupled receptor)
- RPH3A (rabphilin 3A)
- SEZ6L (seizure related 6 homolog like)
- SGMS1 (sphingomyelin synthase 1)
- SLC24A3 (solute carrier family 24 member 3)
- SLC35D4 (solute carrier family 35 member D4)
- STXBP6 (syntaxin binding protein 6)
- TEKT5 (tektin 5)
- TGFA (transforming growth factor alpha)
- TSPAN5 (tetraspanin 5)
- TUSC3 (tumor suppressor candidate 3)
- UNC5C (unc-5 netrin receptor C)
- VRK1 (VRK serine/threonine kinase 1)
- ZNF567 (zinc finger protein 567)
